GO term: midbody abscission
Species: Sus scrofa
Database: Gene Ontology annotations
Description: The process by which the midbody, the cytoplasmic bridge that connects the two prospective daughter cells, is severed at the end of mitotic cytokinesis, resulting in two separate daughter cells.
Identifier: GO:0061952
Synonyms: cell separation during cytokinesis; cytokinetic abscission
Parent terms: is a membrane organization; is a mitotic cytokinetic process
Aspect: biological process
Evidence codes: IBA biological aspect of ancestor; IEA electronic annotation; ISS sequence or structural similarity

Genes annotated directly (3):
- AURKB (aurora kinase B): involved in, ISS
- CEP55 (centrosomal protein 55): involved in, IBA; IEA
- MITD1 (microtubule interacting and trafficking domain containing 1): involved in, IBA; IEA

Genes annotated directly: involved in, IEA (13):
VPS4A, CHMP2A, MTMR3, VPS4B, CHMP5, CHMP6, ZFYVE19, CHMP4A, CHMP2B, CHMP1A, MTMR4, SPART, KIF20A
